Organism: Mus musculus
Source: MSigDB 2026.2.Mm, GO biological process

Members (17):
Anxa1, Anxa4, Arrb1, Bcl3, Bpi, Cactin, Elane, Klf4, Map2k5, Mapkbp1, Otud7b, Ptger3, Ptger4, Ptpn22, Siglech, Ssc5d, Tlr6

Gene list: GOBP_NEGATIVE_REGULATION_OF_INTERLEUKIN_8_PRODUCTION
negative regulation of interleukin-8 production
Exact source: GO:0032717
